Relations of Homo sapiens DDX3Y in MSigDB transcription factor motif sets, through Pathway Commons

DDX3Y has its expression controlled by E4F1; TCF3.